# phosphatidylserine biosynthetic process

Organism: Homo sapiens
Source: Gene Ontology annotations
Aspect: biological process
Evidence codes: IDA direct assay; IEA electronic annotation; ISS sequence or structural similarity; TAS traceable author statement

The chemical reactions and pathways resulting in the formation of phosphatidylserines, any of a class of glycerophospholipids in which the phosphatidyl group is esterified to the hydroxyl group of L-serine.

Genes annotated directly (3):
- PTDSS2 (phosphatidylserine synthase 2): involved in, IDA PMID:19014349; TAS; IEA
- PTDSS1 (phosphatidylserine synthase 1): involved in, IDA PMID:19014349; TAS; IEA
- PLSCR1 (phospholipid scramblase 1): involved in, ISS

Identifier: GO:0006659
Synonyms: phosphatidylserine anabolism; phosphatidylserine biosynthesis; phosphatidylserine formation; phosphatidylserine synthesis
Parent terms: is a phosphatidylserine metabolic process; is a modified amino acid biosynthetic process; is a glycerophospholipid biosynthetic process
